abnormal enzyme/coenzyme level
Mus musculus, Mouse Genome Informatics, Mammalian Phenotype annotations of single-gene genotypes

altered level of any enzyme or their cofactors, that act as catalysts to induce chemical changes in other substances

Identifier: MP:0005319
Parent terms: is a abnormal homeostasis
Child terms with annotated genes: abnormal circulating enzyme level (1384); abnormal lactate dehydrogenase level (60); abnormal biopterin level (3); abnormal phospholipase A2 level (1); abnormal ceruloplasmin level (2); abnormal catalase level (1); abnormal superoxide dismutase level (4); increased enzyme/coenzyme level (1142); decreased enzyme/coenzyme level (299); abnormal beta-galactosidase level (2); abnormal creatine kinase level (68); abnormal hydroxymethylbilane synthase level (1)
Further genes annotated only to more specific terms: 1389

Genes whose perturbation gives this phenotype (72):
- Acacb (acetyl-Coenzyme A carboxylase beta): Acacb<tm1Sjw>/Acacb<tm1Sjw> PMID:11283375; Acacb<tm1.2Lowl>/Acacb<tm1.2Lowl> PMID:20368432
- Ada (adenosine deaminase): Ada<tm1Mw>/Ada<tm1Mw> PMID:7731963
- Adck2 (aarF domain containing kinase 2): Adck2<tm1(KOMP)Vlcg>/Adck2<+> PMID:31480808
- Agt (angiotensinogen): Agt<tm1Afu>/Agt<tm1Afu> PMID:9042165
- Aldh1l2 (aldehyde dehydrogenase 1 family, member L2): Aldh1l2<tm2e(KOMP)Wtsi>/Aldh1l2<tm2e(KOMP)Wtsi> PMID:33168096
- Ampd3 (adenosine monophosphate deaminase 3): Ampd3<tm2a(KOMP)Wtsi>/Ampd3<tm2a(KOMP)Wtsi> PMID:24066180
- Ap3b1 (adaptor-related protein complex 3, beta 1 subunit): Ap3b1<pe>/Ap3b1<pe> PMID:115747
- Arv1 (ARV1 homolog, fatty acid homeostasis modulator): Arv1<tm1.2Geno>/Arv1<tm1.2Geno> PMID:29491146
- Aspa (aspartoacylase): Aspa<nur7>/Aspa<nur7> PMID:26511242
- Atp8a2 (ATPase, aminophospholipid transporter-like, class I, type 8A, member 2): Atp8a2<wl>/Atp8a2<wl> PMID:4388883
- Atpaf1 (ATP synthase mitochondrial F1 complex assembly factor 1): Atpaf1<em1Cya>/Atpaf1<em1Cya> PMID:34375736
- Bcs1l (BCS1 homolog, ubiquinol-cytochrome c reductase complex chaperone): Bcs1l<tm1.1Levp>/Bcs1l<tm1.1Levp> PMID:28424480
- Bmi1 (Bmi1 proto-oncogene, polycomb ring finger): Bmi1<tm1Brn>/Bmi1<tm1Brn> PMID:29559852; Bmi1<tm1Brn>/Bmi1<tm1Brn> PMID:30906217
- C3 (complement component 3): C3<tm1Crr>/C3<tm1Crr> PMID:19620784
- Cck (cholecystokinin): Cck<tm1Lcs>/Cck<tm1Lcs> PMID:10330022
- Cebpb (CCAAT/enhancer binding protein beta): Cebpb<tm1Vpo>/Cebpb<tm1Vpo> PMID:9916132
- Chkb (choline kinase beta): Chkb<rmd>/Chkb<rmd> PMID:16371353
- Cldn2 (claudin 2): Cldn2<tm1Lex>/Y PMID:27214555
- Col18a1 (collagen, type XVIII, alpha 1): Col18a1<tm1Hms>/Col18a1<tm1Hms> PMID:21085708
- Col1a1 (collagen, type I, alpha 1): Col1a1<Aga2>/Col1a1<+> PMID:18248096
- Coq8a (coenzyme Q8A): Coq8a<tm1.1Ics>/Coq8a<tm1.1Ics> PMID:27499294
- Coq9 (coenzyme Q9): Coq9<tm1.1Lcl>/Coq9<tm1.1Lcl> PMID:23255162
- Cyp19a1 (cytochrome P450, family 19, subfamily a, polypeptide 1): Cyp19a1<tm1Esi>/Cyp19a1<tm1Esi> PMID:15178650; Cyp19a1<tm1Toda>/Cyp19a1<tm1Toda> PMID:10862797
- Cyp4f14 (cytochrome P450, family 4, subfamily f, polypeptide 14): Cyp4f14<tm1Rspk>/Cyp4f14<tm1Rspk> PMID:22665481
- Dhcr7 (7-dehydrocholesterol reductase): Dhcr7<tm1Gst>/Dhcr7<tm1Gst> PMID:11560960
- Dtymk (deoxythymidylate kinase): Dtymk<tm1(KOMP)Mbp>/Dtymk<+> PMID:38621447
- Enpp7 (ectonucleotide pyrophosphatase/phosphodiesterase 7): Enpp7<tm1Rudd>/Enpp7<tm1Rudd> PMID:21177474
- Epm2a (epilepsy, progressive myoclonic epilepsy, type 2 gene alpha): Epm2a<tm1Kzy>/Epm2a<tm1Kzy> PMID:21493628
- Fstl3 (follistatin-like 3): Fstl3<tm1Alsc>/Fstl3<tm1Alsc> PMID:17229845
- Gckr (glucokinase regulatory protein): Gckr<tm1Bms>/Gckr<tm1Bms> PMID:10588736; Gckr<tm1Jfg>/Gckr<tm1Jfg> PMID:10713097
- Gusb (glucuronidase, beta): Gusb<mps>/Gusb<mps> PMID:2111021
- Hip1 (huntingtin interacting protein 1): Hip1<tm5.1(HIP1)Tsr>/Hip1<tm5.1(HIP1)Tsr> PMID:30224518
- Lpin1 (lipin 1): Lpin1<fld>/Lpin1<fld> PMID:17130489
- Lyset (lysosomal enzyme trafficking factor): Lyset<em1Janc>/Lyset<em1Janc> PMID:36074821; Lyset<em2Janc>/Lyset<em2Janc> PMID:36074821; Lyset<em1Janc>/Lyset<em2Janc> PMID:36074821
- Lyz2 (lysozyme 2): Lyz2<tm1.1Graf>/Lyz2<tm1.1Graf> PMID:12411294
- M6pr (mannose-6-phosphate receptor, cation dependent): M6pr<tm1Psa>/M6pr<tm1Psa> PMID:11105922
- Mirc33: Mirc33<em1Smoc>/Mirc33<em1Smoc> PMID:34135859
- Msra (methionine sulfoxide reductase A): Msra<tm1Jmo>/Msra<tm1Jmo> PMID:11606777
- Mstn (myostatin): Mstn<tm1.1Mgs>/Mstn<tm1.1Mgs> PMID:22318951
- Mthfd1 (methylenetetrahydrofolate dehydrogenase (NADP+ dependent), methenyltetrahydrofolate cyclohydrolase, formyltetrahydrofolate synthase): Mthfd1<Gt(XB175)Byg>/Mthfd1<+> PMID:19033438
- Nat8l (N-acetyltransferase 8-like): Nat8l<tm1.2Meck>/Nat8l<tm1.2Meck> PMID:26511242
- Nfe2l2 (nuclear factor, erythroid derived 2, like 2): Nfe2l2<tm1Ywk>/Nfe2l2<tm1Ywk> PMID:20692336
- Nmnat3 (nicotinamide nucleotide adenylyltransferase 3): Nmnat3<Gt(3020)Tgen>/Nmnat3<Gt(3020)Tgen> PMID:24739386
- Nos2 (nitric oxide synthase 2, inducible): Nos2<tm1Lau>/Nos2<tm1Lau> PMID:12682064
- Nox1 (NADPH oxidase 1): Nox1<tm1Kkr>/Y PMID:16386251
- Npc1 (NPC intracellular cholesterol transporter 1): Npc1<m1N>/Npc1<m1N> PMID:22869680
- Nr1i2 (nuclear receptor subfamily 1, group I, member 2): Nr1i2<tm1Sakl>/Nr1i2<tm1Sakl> PMID:11248085
- Pah (phenylalanine hydroxylase): Pah<enu2>/Pah<enu2> PMID:21640623
- Pappa (pregnancy-associated plasma protein A): Pappa<tm1Cac>/Pappa<tm1Cac> PMID:20130263
- Pde3b (phosphodiesterase 3B, cGMP-inhibited): Pde3b<tm1Yhc>/Pde3b<tm1Yhc> PMID:17143332
- Pdss2 (prenyl (solanesyl) diphosphate synthase, subunit 2): Pdss2<kd>/Pdss2<kd> PMID:23150520
- Por (cytochrome p450 oxidoreductase): Por<tm2Ding>/Por<tm2Ding> PMID:15328377
- Prkaa1 (protein kinase, AMP-activated, alpha 1 catalytic subunit): Prkaa1<tm1Sbj>/Prkaa1<tm1Sbj> PMID:35459945
- Psap (prosaposin): Psap<tm1Suz>/Psap<tm1Suz> PMID:20175216; Psap<tm2.1Juma>/Psap<tm2.1Juma> PMID:20175216
- Ptgs2 (prostaglandin-endoperoxide synthase 2): Ptgs2<tm1Unc>/Ptgs2<tm1Unc> PMID:12381531
- Samd8 (sterile alpha motif domain containing 8): Samd8<tm1Jia>/Samd8<tm1Jia> PMID:25605874
- Serpinb9 (serine (or cysteine) peptidase inhibitor, clade B, member 9): Serpinb9<tm1Arp>/Serpinb9<tm1Arp> PMID:16618603
- Sh3bp2 (SH3-domain binding protein 2): Sh3bp2<tm1Bjro>/Sh3bp2<tm1Bjro> PMID:17218256; Sh3bp2<tm1Bjro>/Sh3bp2<+> PMID:17218256
- Sirt3 (sirtuin 3): Sirt3<tm1.1Fwa>/Sirt3<tm1.1Fwa> PMID:21856199
- Slc16a2 (solute carrier family 16 (monocarboxylic acid transporters), member 2): Slc16a2<tm1.1Sref>/Y PMID:16709608
- Slc40a1 (solute carrier family 40 (iron-regulated transporter), member 1): Slc40a1<tm1.1Mmfe>/Slc40a1<tm1.1Mmfe> PMID:25100063; Slc40a1<tm1.1Mmfe>/Slc40a1<+> PMID:25100063
- Sod1 (superoxide dismutase 1, soluble): Sod1<tm1Dkd>/Sod1<tm1Dkd> PMID:10679476
- Sod2 (superoxide dismutase 2, mitochondrial): Sod2<tm1Cje>/Sod2<tm1Cje> PMID:11677043
- Sox17 (SRY (sex determining region Y)-box 17): Sox17<SHIVA>/Sox17<+> PMID:25141153
- Spr (sepiapterin reductase): Spr<tm1Spo>/Spr<tm1Spo> PMID:16532389
- Thap11 (THAP domain containing 11): Thap11<em1Poche>/Thap11<em1Poche> PMID:35013307
- Timp2 (tissue inhibitor of metalloproteinase 2): Timp2<tm1Jjc>/Timp2<tm1Jjc> PMID:10827176
- Tmem70 (transmembrane protein 70): Tmem70<tm1a(KOMP)Wtsi>/Tmem70<tm1a(KOMP)Wtsi> PMID:28173120
- Tymp (thymidine phosphorylase): Tymp<tm1Akiy>/Tymp<tm1Akiy> PMID:12077348
- Upp1 (uridine phosphorylase 1): Upp1<tm1Gp>/Upp1<tm1Gp> PMID:15772079; Upp1<tm1Akiy>/Upp1<tm1Akiy> PMID:12077348
- Vnn1 (vanin 1): Vnn1<tm1Pna>/Vnn1<tm1Pna> PMID:11042271
- Zfp750 (zinc finger protein 750): Zfp750<tm1b(EUCOMM)Wtsi>/Zfp750<tm1b(EUCOMM)Wtsi> PMID:37115925
